glycine import across plasma membrane
Danio rerio, Gene Ontology annotations

The directed movement of glycine from outside of a cell, across the plasma membrane and into the cytosol.

Identifier: GO:1903804
Synonyms: glycine import into cell
Parent terms: is a glycine transport; is a amino acid import across plasma membrane; is a carboxylic acid transmembrane transport
Aspect: biological process
Evidence codes: IBA biological aspect of ancestor

Genes annotated directly (2):
- si:ch211-283g2.1 (si:ch211-283g2.1): involved in, IBA
- slc6a14 (solute carrier family 6 member 14): involved in, IBA
